Organism: Mus musculus
Source: MSigDB 2026.2.Mm, GO biological process

Members (197):
Agrn, Ank3, Ano6, Arf1, Asic1, Asic2, Asic3, Asic4, Asic5, Atp12a, Atp1a1, Atp1a2, Atp1a3, Atp1a4, Atp1b1, Atp1b2, Atp1b3, Atp2b4, Atp4a, Atp4b, Bpifa1, Bpifa5, Cacna1g, Cacna1h, Cacna1i,
Camk2d, Cav3, Cftr, Chp1, Chp2, Cnksr3, Cnnm4, Commd1, Dmd, Dnm2, Drd3, Fgf12, Fgf13, Fxyd1, Fxyd2, Fxyd3, Fxyd4, Fxyd5, Fxyd6, Fxyd7, Gper1, Grin1, Grin2a, Hcn1, Hcn2,
Hcn3, Hcn4, Kcnk1, Kcnk3, Kcnk9, Kcnq1, Kcnq2, Kif5b, Mcoln1, Mcoln3, Mfsd4b5, Nalcn, Nalf1, Nedd4l, Nos1, Nppa, Osr1, P2rx7, Pcsk9, Pkd2, Pkd2l1, Prss8, Ptpn3, Rangrf, Scn10a,
Scn11a, Scn1a, Scn1b, Scn2a, Scn2b, Scn3a, Scn3b, Scn4a, Scn4b, Scn5a, Scn7a, Scn8a, Scn9a, Scnn1a, Scnn1b, Scnn1g, Slc12a1, Slc12a2, Slc12a3, Slc13a1, Slc13a2, Slc13a3, Slc13a4, Slc13a5, Slc17a1,
Slc17a2, Slc17a3, Slc17a4, Slc17a6, Slc17a7, Slc17a8, Slc20a1, Slc20a2, Slc23a1, Slc24a1, Slc24a2, Slc24a3, Slc24a4, Slc24a5, Slc28a3, Slc34a1, Slc34a2, Slc34a3, Slc38a1, Slc38a2, Slc38a4, Slc38a5, Slc41a1, Slc41a3, Slc4a10,
Slc4a11, Slc4a4, Slc4a5, Slc4a7, Slc4a8, Slc4a9, Slc5a1, Slc5a10, Slc5a11, Slc5a12, Slc5a2, Slc5a3, Slc5a4a, Slc5a4b, Slc5a5, Slc5a6, Slc5a8, Slc5a9, Slc6a1, Slc6a11, Slc6a12, Slc6a13, Slc6a14, Slc6a15, Slc6a16,
Slc6a17, Slc6a18, Slc6a19, Slc6a2, Slc6a20a, Slc6a20b, Slc6a21, Slc6a3, Slc6a4, Slc6a5, Slc6a6, Slc6a7, Slc6a8, Slc6a9, Slc8a1, Slc8a2, Slc8a3, Slc8b1, Slc9a1, Slc9a2, Slc9a3, Slc9a4, Slc9a5, Slc9a6, Slc9a7,
Slc9a8, Slc9a9, Slc9b2, Slc9c1, Slmap, Snta1, Stk39, Tesc, Tmem168, Tmem43, Tmem65, Tpcn1, Tpcn2, Trpm4, Trpm5, Trpv3, Unc79, Unc80, Wnk1, Wnk2, Wnk3, Wnk4

Set: GOBP_SODIUM_ION_TRANSMEMBRANE_TRANSPORT
sodium ion transmembrane transport
Exact source: GO:0035725
